Organism: Homo sapiens
Source: ChEA3 tissue library, lymphatic
Content: genes co-expressed with the factor in samples of this tissue

Co-expressed genes (300):
SLC35E3, HERC2P8, HERC2P5, ZNF793, ZNF169, TRIM72, CYSLTR1, ZNF766, ARID1B, FTO, ZNF506, ZNF665, ZNF527, ZBTB8B, P2RX5-TAX1BP3, ZNF382, XKR9, METTL21A, GYG2P1, TMEM154, RNFT2, C4orf36, TNRC6B, AGO3, PGBD4,
RP11-12J10.3, ZNF556, GOSR1, ZNF708, TCEANC2, ZNF26, MPV17L, GABPB2, ZNF814, MORC4, RP11-307A17.2, CATSPERG, TUT4, ZNF8, BCAS4, ATP9B, ZNF264, TRIM38, PPP5D1P, ZNF70, KPNA5, SLC52A1, TMEM45A, C15orf40, CTC-281F24.3,
LRRC57, ZNF568, C2CD3, XPNPEP3, ABHD1, TBC1D8B, ZNF850, ZNF226, ZNF587, KLHL33, BLOC1S6, TNFRSF13C, ZNF397, ORC4, FCHSD2, ZFP42, SEC14L6, ZNF557, CTB-134H23.3, HLA-DQA1, CTD-2245F17.3, ZFP14, CYB5R5, AP006285.1, AP006285.2,
ZNF431, C12orf76, BCL11A, OPRD1, HINFP, C6orf163, AP003068.18, PPM1K, ZNF493, SLC60A2, TLR6, C2orf81, EYS, RP11-2I17.1, TMEM78, ZNF713, ZNF347, CFAP54, L2HGDH, METTL2B, BOD1L1, FAM227A, ANKRD44, LPAR5, CFAP74,
BTBD6P1, TYW5, DDX50P1, LRCH3, LRTOMT, ZNF675, NOS1, SMG1, SLC2A11, ITPR1, MIPOL1, RHD, RUNDC1, CTD-2521M24.4, TMEM266, SH2D3A, VPS53, PDE6A, NUAK2, HNRNPA1P54, TSPAN10, SNX22, AP4S1, FBXL18, ZNF554,
POLR2J3, WDFY4, MGAT4C, MICAL3, MARCHF1, ASH1L, BTLA, WDPCP, FNBP1P1, SP140L, ITSN2, SAG, STX7, TCF23, NANOG, MYCBP2, ZNF587B, TLR7, AP000769.1, YWHAQP5, TMEM192, RAD51D, CHD7, HVCN1, LYRM7,
AC002400.1, STAG3L2, TMEM131, CACNG8, ZNF555, TMEM212, ZNF844, ADAMTSL3, GUSBP3, LINGO3, ARL17B, DENND3, ADAM28, CCDC141, AC016712.1, KRTAP4-16, TTC34, ASTN2, RP11-169L17.3, TSLIG3C, ZNF570, TSSC2, HLA-V, KMT2D, ZNF43,
INPP5D, FMNL3, GTF2IRD2, CIITA, ATXN3, USF3, IQCN, SLC9A4, NCOA3, ZNF99, SLC36A2, ATP2B1, CYP1A2, FAM221A, RPL41P2, TLE3, RP11-229P13.2, ARID4A, ASB3, RP11-111M22.2, CFAP97D1, TAS2R4, BRD4, CHD2, FRRS1L,
RIC3, METTL22, TLCD3B, ATF7IP, PXMP4, RILPL1, OLA1P3, RPAP2, HYPK, PARP15, RP11-74M13.4, TRMT10B, ZNF585A, CD180, PCDHB1, COA1, ICOSLG, AC110926.4, BANK1, ZNF318, CNDP1, SP110, SP100, NPAP1, RP11-820K3.3,
DEPDC5, CYP3A43, PCDHA4, SHISAL2A, CARF, LPIN1, ICA1L, RP1-34L19.1, SLC28A2, KCNK12, ZNF621, LNPEP, POU5F1B, MRPS17P1, NPAP1P6, TMEM236, SPATA31G1, RP5-961K14.2, ZNF549, PHC3, PLEKHG7, ZNF551, ETFBKMT, LRRC18, RC3H1,
RP11-503N18.5, EXOSC6, CTB-133G6.1, AP002381.2, ZNF234, ZNF483, LRAT, SIPA1L3, WNT2B, PCDHA10, KIAA1328, PKNOX2, ZNF439, LRRC74B, NEDD4, PPIAL4G, ERV3-1, ODCP, UGT8, MS4A1, LRRC37A4P, TERF2, AC005281.1, ANKLE2, YES1P1,
TVP23A, FBXL20, CATSPER2, NCMAP, ARID1A, FCAR, ZDHHC24, ZNF321P, ERICH1, RP11-44D5.1, TBC1D22A, SMG1P7, PEX26, ZNF660, AC004813.1, KRTAP9-6, STKLD1, ZNF626, PRRC2C, CYP20A1, COX19, ZFP82, ZNF430, ZNF283, DENND4A

Transcription factor: ZNF791 (zinc finger protein 791)
